Organism: Homo sapiens
Source: Enrichr library Achilles fitness
Set type: genes whose shRNA knockdown changes the fitness of a cancer cell line more than in other lines
Resource: http://www.broadinstitute.org/achilles

Fitness increased (110):
ABCB1, ACTB, ANP32B, ATP1A1, BCL2L1, BST1, C4BPB, C5, CCNK, CDH6, CHD1, CHID1, COG2, COPS5, COX6A1, DARS1, DCTN1, DDX18, DDX6, DUX4, DUX4L2, DUX4L3, DUX4L5, DUX4L6, DUX4L8,
DUX4L9, E2F3, EBNA1BP2, EFNB2, EFTUD2, EIF2S2, ETV6, FOXK1, FUT2BP, GABRA3, GALNT6, GEMIN2, GLS2, GLYR1, GNS, GUCY2C, H2AC12, HAUS1, HMGB1, INTS4P1, KCNJ8, KRR1, LSM3, MARF1, MBD1,
MOGAT1, MPL, MUC7, NACA2, NCBP2, NDUFB10, NTSR2, NUMB, OR2T1, PDE7B, PEX3, POLDIP3, POLR2K, POM121C, PPP1R12A, PPP1R7, PPP2CA, PRDM2, PRG3, PSMA3, PSMB6, PUF60, RAB35, RHOV, RNASE8,
RNF168, RP1, RPL7, RPS11, RRAGA, RRAGC, SCD, SF3A2, SLC16A4, SLC30A8, SNRPB, SNRPB2, SPOCK3, SSB, ST8SIA1, TAS2R42, TGIF1, TREML2, TRIR, TUBGCP3, TXNL4A, USPL1, UTP4, VAMP7, VARS1,
WBP11, WEE1, XPOT, ZBTB40, ZNF124, ZNF41, ZNF420, ZNF514, ZNF692, ZNF791

Fitness decreased (150):
- SLC37A1 (solute carrier family 37 member 1)
- S100A6 (S100 calcium binding protein A6)
- CAMKV (CaM kinase like vesicle associated)
- ULBP3 (UL16 binding protein 3)
- CYP3A7 (cytochrome P450 family 3 subfamily A member 7)
- NCLN (nicalin)
- RWDD2A (RWD domain containing 2A)
- RERG (RAS like estrogen regulated growth inhibitor)
- OR1N2 (olfactory receptor family 1 subfamily N member 2)
- GIT2 (GIT ArfGAP 2)
- SIAE (sialic acid acetylesterase)
- PDLIM5 (PDZ and LIM domain 5)
- IKZF2 (IKAROS family zinc finger 2)
- HOXD11 (homeobox D11)
- RAB31 (RAB31, member RAS oncogene family)
- SOS1 (SOS Ras/Rac guanine nucleotide exchange factor 1)
- RBMXL1 (RBMX like 1)
- CLSTN2 (calsyntenin 2)
- KCNJ11 (potassium inwardly rectifying channel subfamily J member 11)
- ANK1 (ankyrin 1)
- TFAP4 (transcription factor AP-4)
- KIFC1 (kinesin family member C1)
- BMPR2 (bone morphogenetic protein receptor type 2)
- ATP6V1E2 (ATPase H+ transporting V1 subunit E2)
- CLPB (ClpB family mitochondrial disaggregase)
- PAX9 (paired box 9)
- PCDH15 (protocadherin related 15)
- U2AF1L4 (U2 small nuclear RNA auxiliary factor 1 like 4)
- SACS (sacsin molecular chaperone)
- NHLH2 (nescient helix-loop-helix 2)
- SLC23A1 (solute carrier family 23 member 1)
- TARDBP (TAR DNA binding protein)
- CSK (C-terminal Src kinase)
- NUMA1 (nuclear mitotic apparatus protein 1)
- RLF (RLF zinc finger)
- DNAJC7 (DnaJ heat shock protein family (Hsp40) member C7)
- STRN4 (striatin 4)
- TSHZ3 (teashirt zinc finger homeobox 3)
- GLT8D1 (glycosyltransferase 8 domain containing 1)
- POLD1 (DNA polymerase delta 1, catalytic subunit)
- SPSB1 (splA/ryanodine receptor domain and SOCS box containing 1)
- GPR132 (G protein-coupled receptor 132)
- AP3S1 (adaptor related protein complex 3 subunit sigma 1)
- GNE (glucosamine (UDP-N-acetyl)-2-epimerase/N-acetylmannosamine kinase)
- MXD4 (MAX dimerization protein 4)
- RPL22 (ribosomal protein L22)
- PRDM1 (PR/SET domain 1)
- AP1S2 (adaptor related protein complex 1 subunit sigma 2)
- PPP3CA (protein phosphatase 3 catalytic subunit alpha)
- DRD2 (dopamine receptor D2)
- NLK (nemo like kinase)
- IRF4 (interferon regulatory factor 4)
- S100A7A (S100 calcium binding protein A7A)
- MMP13 (matrix metallopeptidase 13)
- FOXA1 (forkhead box A1)
- LEFTY1 (left-right determination factor 1)
- SMU1 (SMU1 DNA replication regulator and spliceosomal factor)
- ADGRE1 (adhesion G protein-coupled receptor E1)
- D2HGDH (D-2-hydroxyglutarate dehydrogenase)
- FREM1 (FRAS1 related extracellular matrix 1)
- CCL25 (C-C motif chemokine ligand 25)
- KRT1 (keratin 1)
- ZNF792 (zinc finger protein 792)
- PTGFR (prostaglandin F receptor)
- EFNA2 (ephrin A2)
- NUB1 (negative regulator of ubiquitin like proteins 1)
- SMPDL3A (sphingomyelin phosphodiesterase acid like 3A)
- CHRFAM7A (CHRNA7 (exons 5-10) and FAM7A (exons A-E) fusion)
- ZNF542P (zinc finger protein 542, pseudogene)
- FURIN (furin, paired basic amino acid cleaving enzyme)
- CYP3A7-CYP3A51P (CYP3A7-CYP3A51P readthrough)
- ZNF497 (zinc finger protein 497)
- TCF3 (transcription factor 3)
- GUCY1A2 (guanylate cyclase 1 soluble subunit alpha 2)
- HSDL2 (hydroxysteroid dehydrogenase like 2)
- NCR1 (natural cytotoxicity triggering receptor 1)
- TMPRSS5 (transmembrane serine protease 5)
- ANTXR1 (ANTXR cell adhesion molecule 1)
- MTMR14 (myotubularin related protein 14)
- DLG4 (discs large MAGUK scaffold protein 4)
- MATN3 (matrilin 3)
- ATP10A (ATPase phospholipid transporting 10A (putative))
- BLOC1S1-RDH5 (BLOC1S1-RDH5 readthrough)
- DNAJC6 (DnaJ heat shock protein family (Hsp40) member C6)
- SLC27A6 (solute carrier family 27 member 6)
- SLC34A1 (solute carrier family 34 member 1)
- RNF138 (ring finger protein 138)
- TRAF3 (TNF receptor associated factor 3)
- TTLL1 (TTL family tubulin polyglutamylase complex subunit L1)
- ZNF234 (zinc finger protein 234)
- AEBP1 (AE binding protein 1)
- SLK (STE20 like kinase)
- SUZ12 (SUZ12 polycomb repressive complex 2 subunit)
- MOCS2 (molybdenum cofactor synthesis 2)
- LIPE (lipase E, hormone sensitive type)
- CCR8 (C-C motif chemokine receptor 8)
- CPNE3 (copine 3)
- FBXW11 (F-box and WD repeat domain containing 11)
- ACP7 (acid phosphatase 7, tartrate resistant (putative))
- DEFB4B (defensin beta 4B)
- HNF4G (hepatocyte nuclear factor 4 gamma)
- GRIA2 (glutamate ionotropic receptor AMPA type subunit 2)
- MS4A14 (membrane spanning 4-domains A14)
- CALML5 (calmodulin like 5)
- ANXA8 (annexin A8)
- ROCK2 (Rho associated coiled-coil containing protein kinase 2)
- PRDM10 (PR/SET domain 10)
- IMPG2 (interphotoreceptor matrix proteoglycan 2)
- TOX2 (TOX high mobility group box family member 2)
- IFNA6 (interferon alpha 6)
- FCRLA (Fc receptor like A)
- APBB3 (amyloid beta precursor protein binding family B member 3)
- INTS12 (integrator complex subunit 12)
- APOH (apolipoprotein H)
- HLA-DQA1 (major histocompatibility complex, class II, DQ alpha 1)
- KCTD10 (potassium channel tetramerization domain containing 10)
- RYR2 (ryanodine receptor 2)
- DHX38 (DEAH-box helicase 38)
- OR3A1 (olfactory receptor family 3 subfamily A member 1)
- DEFB4A (defensin beta 4A)
- SDHC (succinate dehydrogenase complex subunit C)
- STK17B (serine/threonine kinase 17b)
- SORCS2 (sortilin related VPS10 domain containing receptor 2)
- TGFA (transforming growth factor alpha)
- MAX (MYC associated transcriptional regulator X)
- UBE2G1 (ubiquitin conjugating enzyme E2 G1)
- SLC17A4 (solute carrier family 17 member 4)
- ZCCHC3 (zinc finger CCHC-type containing 3)
- CXCL2 (C-X-C motif chemokine ligand 2)
- ATP6V1B2 (ATPase H+ transporting V1 subunit B2)
- LIMD1 (LIM domain containing 1)
- CPA6 (carboxypeptidase A6)
- OR2G3 (olfactory receptor family 2 subfamily G member 3)
- PPP4R1L (protein phosphatase 4 regulatory subunit 1 like (pseudogene))
- RGL4 (ral guanine nucleotide dissociation stimulator like 4)
- PSKH2 (protein serine kinase H2)
- ITGA9 (integrin subunit alpha 9)
- LTB4R (leukotriene B4 receptor)
- AKAP10 (A-kinase anchoring protein 10)
- NR4A3 (nuclear receptor subfamily 4 group A member 3)
- SLC10A4 (solute carrier family 10 member 4)
- ABCB11 (ATP binding cassette subfamily B member 11)
- CENPU (centromere protein U)
- PCLO (piccolo presynaptic cytomatrix protein)
- ANXA8L1 (annexin A8 like 1)
- INHBC (inhibin subunit beta C)
- SULT1C4 (sulfotransferase family 1C member 4)
- CYB561 (cytochrome b561)
- OR2H1 (olfactory receptor family 2 subfamily H member 1)
- HPS6 (HPS6 biogenesis of lysosomal organelles complex 2 subunit 3)

Gene set: SKMM2-haematopoietic and lymphoid tissue
